microRNA set: NONMMUG039544
Species: Mus musculus
Database: miEAA, NPInter mature

microRNAs (4):
mmu-miR-143-3p, mmu-miR-31-5p, mmu-miR-320-3p, mmu-miR-335-5p
